GO term: cellular response to oxygen-containing compound
Species: Xenopus laevis
Database: Gene Ontology annotations
Description: Any process that results in a change in state or activity of a cell (in terms of movement, secretion, enzyme production, gene expression, etc.) as a result of an oxygen-containing compound stimulus.
Identifier: GO:1901701
Synonyms: cellular response to oxygen molecular entity
Parent terms: is a cellular response to chemical stimulus; is a response to oxygen-containing compound
Child terms with annotated genes: cellular response to reactive oxygen species (2); cellular response to sterol (1); cellular response to lipopolysaccharide (7); cellular response to muramyl dipeptide (2); cellular response to retinoic acid (6); cellular response to vitamin D (1); cellular response to ATP (1); cellular response to cAMP (1); cellular response to carbohydrate stimulus (1); cellular response to peptide hormone stimulus (28); cellular response to estradiol stimulus (5); cellular response to catecholamine stimulus (5); cellular response to alcohol (2); cellular response to aldehyde (9); cellular response to ketone (9); cellular response to bile acid (1); cellular response to arsenite ion (1); cellular response to acetylcholine (4)
Aspect: biological process
Evidence codes: IEA electronic annotation

Genes annotated directly: acts upstream of or within, IEA (8):
- agtr1.S (angiotensin II receptor type 1 S homeolog)
- atm.L (ATM serine/threonine kinase L homeolog)
- abl1.S (ABL proto-oncogene 1, non-receptor tyrosine kinase S homeolog)
- habp2.L (hyaluronan binding protein 2 L homeolog)
- kat5.L (K(lysine) acetyltransferase 5 L homeolog)
- agtr1.L (angiotensin II receptor type 1 L homeolog)
- adcy3.L (adenylate cyclase 3 L homeolog)
- plat.L (plasminogen activator, tissue L homeolog)

Further genes annotated to more specific terms (76):
acod1.L, acod1lb.L, adh5.L, agtrap.L, akr1a1.L, akt1.S, bglap.S, cftr.L, chrm3.L, cpeb1.L, cpeb1.S, crhr1.2.S, drd2.L, drd2.S, drd4.S, esd.L, esd.S, esr2.L, gna11.L, gnai1.S, gnaq.L, gnaq.S, gper1.L, gper1.S, grb2.L,
grb2.S, hagh.L, hagh.S, haghl.S, htr1a.L, htr7l.S, insig2.L, insr.L, irs1.L, irs1.S, irs2.L, irs4.L, irs4.S, jak1.L, jak1.S, jak2.L, myod1.L, myod1.S, nr1h4.L, osr1.L, p2ry11.L, pabpn1.L, pabpn1.S, pax8.L, pik3r1.L,
pik3r1.S, plaa.S, pnkd.L, pnkd.S, postn.L, postn.S, pparg.L, rela.L, ripk2.L, ripk2.S, ripply3.S, romo1.L, shpk.L, shpk.S, stat3.L, syap1.L, syap1.S, tbc1d4.L, tbc1d4.S, tbx1.L, tbx1.S, tesc.L, tyk2.L, usf1.S, vcp.S,
vdr.S
